Organism: Homo sapiens
Source: miEAA, miRPathDB GO Biological process mature

microRNAs (3):
hsa-miR-186-5p, hsa-miR-331-3p, hsa-miR-92a-3p

microRNA set: amine metabolic process
